# type 1 melanocortin receptor binding

Organism: Mus musculus
Source: Gene Ontology annotations
Aspect: molecular function
Evidence codes: IBA biological aspect of ancestor; IDA direct assay; IEA electronic annotation; ISO sequence orthology; ISS sequence or structural similarity

Binding to a type 1 melanocortin receptor.

Genes annotated directly (5):
- a (nonagouti): enables, IDA PMID:7935841
- Agrp (agouti related neuropeptide): enables, IBA
- Mrap (melanocortin 2 receptor accessory protein): enables, IBA; ISO
- Mrap2 (melanocortin 2 receptor accessory protein 2): enables, IBA; IEA; ISO
- Pomc (pro-opiomelanocortin-alpha): enables, ISS; IEA; ISO

Identifier: GO:0070996
Parent terms: is a melanocortin receptor binding
